fluid transport (GO:0042044)
Mus musculus, miEAA, GO Annotations indirect mature

microRNAs (1):
mmu-miR-15a-5p
